ELK1 (Homo sapiens): relations recorded in curated interaction databases

ELK1 interacts with ACSL5 (IntAct/BioGRID) [PMID 31980649]; ALDH1B1 (IntAct/BioGRID) [PMID 31980649]; APOA1 (BIND) [PMID 15806162]; APP (IntAct/BioGRID) [PMID 21244100, 21832049, 32814053]; ARL1 (IntAct/BioGRID) [PMID 31980649]; ATF2 (BIND) [PMID 15546613]; ATM (BIND) [PMID 15806162]; BAG2 (IntAct/BioGRID) [PMID 31980649]; BDH1 (IntAct/BioGRID) [PMID 31980649]; BIRC2 (BIND) [PMID 15806162]; BIRC3 (BIND) [PMID 15806162]; BRCA1 (HPRD) [PMID 11313879]; CAD (IntAct/BioGRID) [PMID 31980649]; CCND1 (BIND) [PMID 15806162]; CD82 (BIND) [PMID 15806162]; CDH3 (IntAct/BioGRID) [PMID 31980649]; CDK6 (IntAct/BioGRID) [PMID 22094256]; CDK9 (BioGRID) [PMID 34161765]; CEBPB (HPRD) [PMID 1547942]; CEPT1 (IntAct/BioGRID) [PMID 31980649]; CPT1A (IntAct/BioGRID) [PMID 31980649]; CREBBP (BioGRID/HPRD) [PMID 8941362]; CRK (IntAct/BioGRID) [PMID 25814554]; CSTF3 (BIND) [PMID 15806162]; CTCF (BIND) [PMID 15669143].
ELK1 interacts with CTNNB1 (IntAct/BioGRID) [PMID 31980649]; CTSD (BIND) [PMID 15806162]; DDB1 (BioGRID) [PMID 34161765]; DDB2 (BIND) [PMID 15806162]; DLG2 (BIND) [PMID 15806162]; DNAJA1 (IntAct/BioGRID) [PMID 31980649]; DNAJA2 (IntAct/BioGRID) [PMID 31980649]; DOK4 (BioGRID) [PMID 28275114]; DPM1 (IntAct/BioGRID) [PMID 31980649]; E2F1 (BIND) [PMID 11799066, 11799067]; E2F2 (BIND) [PMID 11799066]; E2F3 (BIND) [PMID 11799066]; E2F4 (BIND) [PMID 11799066, 11799067, 15525513, 15782160]; EHD1 (BIND) [PMID 15806162]; ELAVL1 (BioGRID) [PMID 19322201]; ELK3 (HPRD) [PMID 7540136]; ELK4 (HPRD) [PMID 7540136]; EMD (IntAct/BioGRID) [PMID 31980649]; EMX1 (IntAct/BioGRID) [PMID 20211142]; EP300 (BioGRID/HPRD) [PMID 12514134]; EPAS1 (BioGRID) [PMID 16740701]; ERCC2 (IntAct/BioGRID) [PMID 31980649]; EWSR1 (BioGRID) [PMID 9010223]; FANCD2 (IntAct/BioGRID) [PMID 31980649]; FAT1 (IntAct/BioGRID) [PMID 31980649].
ELK1 interacts with FBXO25 (BioGRID) [PMID 23940030, 33428929]; FGF4 (BIND) [PMID 15806162]; FLI1 (BIND/BioGRID) [PMID 9010223, 15806162]; FLRT1 (BIND) [PMID 15806162]; FMR1 (IntAct) [PMID 32814053]; FOS (HPRD) [PMID 7540136]; FOSL1 (BIND) [PMID 15806162]; FOXE1 (IntAct) [PMID 27852061]; GAL (BIND) [PMID 15806162]; GRB10 (HPRD) [PMID 8798570]; GRB2 (HPRD) [PMID 8798570]; GRN (IntAct/BioGRID) [PMID 31980649]; GRPEL1 (IntAct/BioGRID) [PMID 31980649]; GSTP1 (BIND) [PMID 15806162]; GTF2H1 (BIND) [PMID 15806162]; H3-3A (BIND) [PMID 15669143]; H3-3B (BIND) [PMID 15669143]; HBB (BIND) [PMID 15806162]; HBE1 (BIND) [PMID 15806162]; HDAC1 (BioGRID) [PMID 11283259]; HIF1A (BioGRID) [PMID 23840432]; HIGD1A (IntAct/BioGRID) [PMID 31980649]; HM13 (IntAct/BioGRID) [PMID 31980649]; HNRNPH1 (BioGRID) [PMID 26760575]; HOXB13 (IntAct/BioGRID) [PMID 20211142].
ELK1 interacts with HSD17B12 (IntAct/BioGRID) [PMID 31980649]; HSPA1A (BioGRID) [PMID 31980649]; HSPA1B (BioGRID) [PMID 31980649]; HSPA5 (IntAct/BioGRID) [PMID 31980649]; HSPA6 (IntAct/BioGRID) [PMID 31980649]; HSPA7 (IntAct/BioGRID) [PMID 31980649]; HSPA8 (IntAct/BioGRID) [PMID 31980649]; HSPA9 (IntAct/BioGRID) [PMID 31980649]; HSPB1 (IntAct/BioGRID) [PMID 31980649]; HSPH1 (IntAct/BioGRID) [PMID 31980649]; ICMT (IntAct/BioGRID) [PMID 31980649]; ID1 (HPRD) [PMID 10022839, 11134340]; ID2 (HPRD) [PMID 10022839]; ID3 (HPRD) [PMID 10022839, 11134340]; IGF2 (BIND) [PMID 15806162]; IGF2-AS (BIND) [PMID 15806162]; IL23A (IntAct) [PMID 33179750]; IL36A (IntAct) [PMID 33179750]; JUN (BIND) [PMID 15546613]; KLF4 (BioGRID/HPRD) [PMID 18768922]; LMO1 (BIND) [PMID 15806162]; MAD2L2 (BioGRID) [PMID 17296730, 20088965]; MAP2K1 (HPRD) [PMID 10716983]; MAP2K3 (HPRD) [PMID 10997882]; MAPK1 (BIND/IntAct/BioGRID/HPRD) [PMID 8586671, 8846788, 9130707, 10644696, 11279280, 11532856 and 13 more].
ELK1 interacts with MAPK10 (BioGRID) [PMID 8654373]; MAPK11 (BIND/HPRD) [PMID 9235954]; MAPK14 (BIND/HPRD) [PMID 8622669, 9130707, 9155018]; MAPK3 (BIND/IntAct/BioGRID/HPRD) [PMID 8208531, 8586671, 9020136, 9130707, 9155018, 9235954 and 10 more]; MAPK8 (BIND/BioGRID/HPRD) [PMID 8586671, 8654373, 8846788, 9020136, 9235954, 17875713]; MAPK9 (BIND/BioGRID/HPRD) [PMID 8548291, 8654373, 8846788, 9155018, 17875713]; MEN1 (BIND) [PMID 15806162]; MMP1 (BIND) [PMID 15806162]; MMS19 (IntAct/BioGRID) [PMID 31980649]; MOB4 (IntAct) [PMID 16169070]; MRPL23 (BIND) [PMID 15806162]; NCAM1 (BIND) [PMID 15806162]; NFE2L2 (IntAct/BioGRID) [PMID 32911434]; NUP188 (IntAct/BioGRID) [PMID 31980649]; NUP98 (BIND) [PMID 15806162]; PADI4 (BioGRID) [PMID 21655091]; PC (BIND) [PMID 15806162]; PHLDA2 (IntAct/BioGRID) [PMID 31980649]; PIAS2 (BIND/HPRD) [PMID 15920481]; PLCG2 (IntAct/BioGRID) [PMID 25814554]; PLEKHB1 (BIND) [PMID 15806162]; POLR2A (BIND) [PMID 15899964]; PPP3CA (IntAct/BioGRID) [PMID 31980649]; PPP6C (IntAct/BioGRID) [PMID 31980649]; PRCP (BIND) [PMID 15806162].
ELK1 interacts with PRKDC (IntAct/BioGRID) [PMID 31980649]; PYGM (BIND) [PMID 15806162]; RASGRP2 (BIND) [PMID 15806162]; RBL1 (BIND) [PMID 11799066, 15806162]; RBL2 (BIND) [PMID 11799066, 15525513]; RCN2 (IntAct/BioGRID) [PMID 31980649]; RELA (BIND) [PMID 15806162]; RRM1 (BIND) [PMID 15806162]; SF1 (BIND) [PMID 15806162]; SH3BGRL (IntAct/BioGRID) [PMID 31980649]; SLC16A3 (IntAct/BioGRID) [PMID 31980649]; SLC1A2 (BIND) [PMID 15806162]; SLC25A1 (IntAct/BioGRID) [PMID 31980649]; SLC25A10 (IntAct/BioGRID) [PMID 31980649]; SLC25A11 (IntAct/BioGRID) [PMID 31980649]; SLC25A13 (HPRD) [PMID 16169070]; SLC25A22 (IntAct/BioGRID) [PMID 31980649]; SLC25A3 (IntAct/BioGRID) [PMID 31980649]; SLC25A5 (IntAct/BioGRID) [PMID 31980649]; SLC25A6 (IntAct/BioGRID) [PMID 31980649]; SLC39A7 (IntAct/BioGRID) [PMID 31980649]; SLC3A2 (BIND) [PMID 15806162]; SLC6A5 (BIND) [PMID 15806162]; SLC7A5 (IntAct/BioGRID) [PMID 31980649]; SNCA (BioGRID/HPRD) [PMID 11279280].
ELK1 interacts with SPI1 (BIND) [PMID 15806162]; SPTLC1 (IntAct/BioGRID) [PMID 31980649]; SRF (IntAct/BioGRID/HPRD) [PMID 7540136, 8083237, 9010223, 35016035]; SSR1 (IntAct/BioGRID) [PMID 31980649]; SSR4 (IntAct/BioGRID) [PMID 31980649]; STARD3NL (IntAct/BioGRID) [PMID 21988832]; STK16 (BioGRID/HPRD) [PMID 10947953]; SUMO1 (IntAct/DIP) [PMID 17036045, 19684601, 23395904]; SYT8 (BIND) [PMID 15806162]; TADA2A (BIND) [PMID 15782123]; TAF1 (BIND) [PMID 15899964]; TAF10 (BIND) [PMID 9020136, 9235954]; TAL1 (BIND) [PMID 9155018]; TAOK2 (HPRD) [PMID 12665513]; TCN1 (BIND) [PMID 15806162]; TELO2 (IntAct/BioGRID) [PMID 31980649]; TERT (IntAct) [PMID 27852061]; TFAM (IntAct/BioGRID) [PMID 31980649]; TIMM50 (IntAct/BioGRID) [PMID 31980649]; TMEM161A (IntAct/BioGRID) [PMID 31980649]; TMEM33 (IntAct/BioGRID) [PMID 31980649]; TMEM41B (BIND) [PMID 15806162]; TNFSF4 (IntAct) [PMID 33179750]; TPO (IntAct) [PMID 27852061]; TPP1 (IntAct/BioGRID) [PMID 31980649].
ELK1 interacts with TRIM5 (BIND) [PMID 15806162]; TRIM6 (BIND) [PMID 15806162]; TSPAN32 (BIND) [PMID 15806162]; TUBA1B (IntAct/BioGRID) [PMID 31980649]; TUBA1C (IntAct/BioGRID) [PMID 31980649]; TUBB (IntAct/BioGRID) [PMID 31980649]; TUBB2A (IntAct/BioGRID) [PMID 31980649]; TUBB4A (IntAct/BioGRID) [PMID 31980649]; TUBB4B (IntAct/BioGRID) [PMID 31980649]; TUBB6 (IntAct/BioGRID) [PMID 31980649]; TUBB8 (IntAct/BioGRID) [PMID 31980649]; UBE2I (IntAct/BioGRID/HPRD) [PMID 12887893, 17036045, 23395904]; USP17L2 (BioGRID) [PMID 30854565]; UVRAG (BIND) [PMID 15806162]; WEE1 (BIND) [PMID 15806162]; ZNG1A (IntAct/BioGRID) [PMID 31980649]; ZNG1B (IntAct/BioGRID) [PMID 31980649]; ZNG1C (IntAct/BioGRID) [PMID 31980649]; ZNG1E (IntAct/BioGRID) [PMID 31980649]; ZNG1F (IntAct/BioGRID) [PMID 31980649]; ZPR1 (BIND) [PMID 15806162].
ELK1 is in a complex with ELK3 (CORUM) [PMID 7540136]; ELK4 (CORUM) [PMID 7540136, 9010223]; FLI1 (CORUM) [PMID 9010223]; SRF (CORUM) [PMID 7540136].